Organism: Drosophila melanogaster
Source: Gene Ontology annotations
Aspect: molecular function
Evidence codes: IPI physical interaction

Genes annotated directly (9):
- Ms (Myosuppressin): enables, IPI with MsR1, MsR2 PMID:12907701
- Dsk (Drosulfakinin): enables, IPI with CCKLR-17D1 PMID:11846406; IPI with CCKLR-17D1 PMID:22885328
- Capa (Capability): enables, IPI with CapaR PMID:12459185; IPI with PK1-R PMID:16054112
- Burs (Bursicon): contributes to, IPI with rk PMID:15703293
- AstA (Allatostatin A): enables, IPI with AstA-R2, AstA-R1 PMID:11527383
- SIFa (SIFamide): enables, IPI with SIFaR PMID:16378592
- FMRFa (FMRFamide): enables, IPI with FMRFaR PMID:12218185; IPI with FMRFaR PMID:14555656
- Pburs (Partner of Bursicon): contributes to, IPI with rk PMID:15703293
- sNPF: enables, IPI with sNPF-R PMID:16330127

Further genes annotated to more specific terms (3):
- Proc (Proctolin)
- Crz (Corazonin)
- NPF

GO term: neuropeptide receptor binding
Binding to a neuropeptide receptor.
Identifier: GO:0071855
Parent terms: is a G protein-coupled receptor binding
Child terms with annotated genes: corazonin receptor binding (1); neuropeptide F receptor binding (1); proctolin receptor binding (1)
